BTX-A51
Homo sapiens, Probes & Drugs

Targets (7):
- CDK9 (cyclin dependent kinase 9): biochemical pActivity 8.4
- CSNK1E (casein kinase 1 epsilon): biochemical pActivity 8.36
- CCNH (cyclin H): biochemical pActivity 8.89
- CCNT1 (cyclin T1): cellular pActivity 8.4
- CDK7 (cyclin dependent kinase 7): biochemical pActivity 8.89
- CSNK1D (casein kinase 1 delta): biochemical pActivity 8.74
- CSNK1A1 (casein kinase 1 alpha 1): biochemical pActivity 8.28
